Organism: Homo sapiens
Source: ChEA3 tissue library, skin
Content: genes co-expressed with the factor in samples of this tissue

Co-expressed genes (300):
HTN1, TMEM212, TBC1D8B, AP002962.1, ASTN2, NEDD4, TMEM182, CCDC122, TBC1D32, TRAPPC3L, KCNV1, SULT1B1, MIPOL1, GRAMD4P3, HTN3, KCNE4, NXNL2, ANKRD36BP2, ARHGAP15, FRK, CFAP69, INTU, CCDC169, RP11-749H20.3, FCRL5,
KPNA5, PACRGL, CYP46A1, FSIP2, REXO1L1P, STARD8, CCDC144A, ADAM32, ATP9B, ASB4, XRCC2, ODF2L, TRIM22, SLFN12L, OR4A14P, MYLK3, SCD5, SOD2, ZDHHC15, LDHAL6CP, RP11-526A4.1, TPH2, RPAP2, ADGRG4, RP11-241F15.3,
RPS4XP5, LRTM3, CSMD3, TOPAZ1, CTB-95D12.1, ANKRD20A10P, MAB21L3, RP3-399J4.4, SMIM21, BLOC1S6, RP11-287F9.1, FBXO15, WFDC11, GABRR3, SRRM1P2, OR11A1, DDX4, POTEC, AC008565.1, SLC10A5P1, SLC7A13, MTND4P31, C18orf63, ZNF37A, FAM228B,
CFAP54, HTRA4, RP11-478B9.2, ATP5F1AP10, MTCO3P39, SPP2, RP4-566D2.1, WDPCP, CYLC2, TLK1P1, TRIM49D1, MTND5P31, CYSLTR1, RP11-769N22.2, TRIM53BP, RP11-225N10.3, MTND6P17, PUS7L, GTF2IP2, HMGB3P5, SEC63P2, NOPCHAP1, RP11-715F3.1, IQCF3, OR52E7P,
RP11-231I13.2, AL022344.2, RPL12P22, CYLC1, RP11-68D16.2, ZPBP, TDRD15, SPATA6L, GRAMD4P7, MTND6P5, RP11-338N12.1, CBLN4, ASB3, RP5-837O21.2, OR4G3P, RP3-474G15.1, SPINK9, ADAMTSL3, ZNF480, XKR3, XAF1, VN1R110P, SZT2, AC019178.3, UGT8,
BX682235.1, OR6C71P, RP11-10F11.3, SPTLC3, BCO2, RP11-455G16.1, RP3-521E19.3, OR4A18P, GPR137C, OR6C76, TECRL, ATP10B, VN1R90P, AGGF1P9, YIPF7, EFHC1, RP11-213G2.5, MTCO3P4, TMEM45A, XXYAC-YM21GA2.1, SKINT1L, AGGF1P10, SPZ1, RP11-738O11.9, RP11-1217F2.17,
AC012497.2, SRRM1P3, ABO, OR2AL1P, EYS, BMI1P1, MTND2P33, OR5BN1P, RPF2P2, SLC35G3, MTCO3P10, PNPT1P2, RP11-424I3.1, RP11-1217F2.22, SGO1P1, OTC, EPB41L4A, RP11-963H1.1, MTND6P16, DDHD1, LINC02898, GTF3AP6, PCDHA4, PAICSP7, CMB9-14B22.1,
RP11-950K24.2, CIR1P3, RP11-47I22.4, MTND5P9, MGAT4C, PHOX2B, KYNU, OTOR, AC013470.6, ADH4, RP11-22C8.1, CLN5, SGO1P2, OR4G1P, CCDC34P1, NPM1P10, GABRG1, DNAJC10, THUMPD1, RP11-1267H10.4, NOP56P2, AC009091.1, LRRC72, MTCO3P45, RP11-342F21.1,
RP11-474C8.5, HNRNPH3P1, ORC4, IZUMO3, RPL6P8, MTND5P17, RP1-60G11.1, MAGEB4, LRRC53, GARIN3P1, MTND5P24, UQCRBP3, AC113618.2, MTND5P33, LINC03043, RP11-395A23.1, VN1R8P, MTND4P18, RP11-163O19.16, MTND6P12, TPRXL, EFCAB6, C4orf36, GBP4, NF1P1,
FMO11P, ZNF840P, RP11-430C1.2, MTND2P5, NME7, MTND5P7, FMR1NB, RP11-674I16.2, SLC5A4P1, POTEM, ADAM2, ZNF37BP, FAM221A, CCDC172, RP11-728D14.6, NF1P2, SLC17A1, OR12D3, RP1-232L22__A.1, DEFB105A, MTND5P35, CTD-2343P13.1, RP13-157F18.2, CXorf66, RP11-399D15.1,
MED6P1, TCAF2, MTND2P25, ZNF471, MTCO2P18, TCTN1, AL672296.1, WDR87, MGAT4D, RP11-84O12.3, VPS13B, HNRNPA3P13, MTND6P19, ADCYAP1, CNOT2, RP11-305A4.5, RIMS2, RP11-273P3.1, UGT2B27P, RP11-375N15.1, CIR1P2, SHPRH, TERF1P3, PGM5P2, CENPUP1,
AC007204.3, AGGF1P5, DELEC1, TRIM60P16, R3HDM2P1, RP11-471G13.5, RP1-107N3.1, NEFMP1, LARP1BP2, CTC-311G1.1, KATNBL1P1, RGSL1, RPL23AP56, FGF13, TMC2, LTV1P1, VNN3P, SFT2D2, OR2A2, RP11-551G24.2, TOGARAM2, TEX47, EPPIN, PAQR9, RP11-61D1.3

Transcription factor: ZSCAN30 (zinc finger and SCAN domain containing 30)
